Gene class: Ribonucleoprotein
Species: Homo sapiens
Database: Human Protein Atlas

Genes (275):
HNRNPLL, RPL24, SNRPE, MRPL58, HNRNPA3, MRPS28, SYNCRIP, MRPS30, SNU13, RPL37, MRPL54, RPL39L, SRA1, RPL35A, RPL15, RPL10L, RPS11, MPHOSPH10, RPS19, RPS8, MRPL52, MRPL34, ZFP36L2, RPS21, LSM7,
RPL39, MRPL30, MRPL23, RPLP0, HNRNPD, MRPL12, NOP56, MRPL18, MRPS23, SNRPA1, PA2G4, LSM5, RPS16, PRPF31, MRPL4, LSM1, RO60, RPS5, RPL17, RPL26L1, HNRNPH2, SNRPA, RBMXL1, MRPS35, RPL31,
RPS29, HNRNPA2B1, RRP9, MRPS6, MRPL44, RPS6KL1, RPL22L1, MRPL3, LSM11, CPEB1, RPL18A, MRPL32, MRPS17, MRPL40, RPS26, MRPS16, PTCD3, CPSF3, CHCHD1, LSM14B, MRPL22, SNRPD3, GAR1, RPS2, HNRNPL,
RPL13, RPL37A, MRPL43, SRP9, RPS18, RPL41, SNRPN, PCBP1, RPL8, MRPL55, DCAF13, RPS9, SRP14, MRPL21, MRPL48, RBMX, DAP3, MRPS12, SRP72, RPL36A, RPS3A, MRPS15, RPL3L, RPSA, AGO3,
MRPL17, HNRNPA0, DKC1, KRR1, MRPS10, IMP4, MRPL10, RPS15, RPS15A, LSM4, RPL27, MRPL41, LSM3, UBA52, HNRNPCL2, RPL3, NSA2, RPS24, RPS28, SNRPG, MRPL14, SRP54, MRPL47, SRP68, MRPS21,
RPL38, RPL22, RPL21, RPL5, MRPS18A, MRPS33, AGO1, MRPS11, RPL9, RPL14, MRPS5, RPL26, RBMXL2, MRPS31, MVP, TRIM21, MRPL53, MRPS34, RPS17, PCBP2, RPS13, RPL32, MRPL50, HNRNPM, HNRNPUL1,
PARP4, AGO4, LSM10, RPLP2, MRPL2, NHP2, MRPL46, SNRPB2, MRPS24, RPS27, RPL19, SNRNP70, PCBP4, RPS7, ZFP36L1, ZCCHC17, RACK1, MRPS9, RPL35, RPL29, HNRNPA1L2, MRPL42, RPS14, HNRNPA1, HNRNPH3,
RPS6, IGHMBP2, IMP3, SNRPD1, HEATR1, RPL7A, RPL7L1, MRPL28, HNRNPK, MRPS25, LSM14A, RALY, MRPS22, LSM8, FBLL1, MRPL33, SNRPD2, AURKAIP1, MRPL9, FMR1, RPS27A, RPS27L, RPL18, RPL4, SRP19,
RPL7, TERT, RPL34, MRPL37, MRPS18B, MRPL49, MRPL35, MRPL13, HNRNPF, NOP58, SLBP, HNRNPU, RPL28, RPS20, RPL10, MRPL16, AGO2, SNRPF, FAU, NOP10, RPL11, HNRNPR, MRPL19, RPS4Y2, RPL27A,
MRPL1, LSM2, GADD45GIP1, MRPS7, MRPL38, MRPL36, RPS3, ZRSR2, RPL36AL, PCBP3, MRPL57, MRPS18C, HNRNPCL1, LSM6, RPL6, RPS4Y1, RPL13A, MRPL24, MRPS14, PUF60, MRPL15, RPS23, SNRPB, RPL23, TEP1,
RPS25, RPL36, RPS10, RPL30, HNRNPH1, MRPL11, SNRPC, MRPL51, MRPL20, MRPL27, RPS4X, RPS12, RPLP1, MRPS2, RPL10A, RPL23A, HNRNPC, MRPL39, RPL12, ZFP36, PRPF8, MRPS27, FBL, NAF1, MRPS26
